Organism: Homo sapiens
Source: Harmonizome dataset HuGE Navigator Gene-Phenotype Associations
Set type: phenotype
Association: gene-phenotype associations by automated GWAS curation
Measurement: genetic association by text-mining

Genes (18):
COL2A1 COL1A1 TBX4 GDF5 ASPN F2 ESR1 TGFB1 COMP FBN1 MATN3 HOXB9 COL6A4P1 IL6 VDR F5 PAPPA2 HOXD9

Set: Hip Dislocation, Congenital
